microRNA set: UDP-glucose metabolic process (GO:0006011)
Species: Mus musculus
Database: miEAA, GO Annotations indirect mature

microRNAs (7):
mmu-miR-362-5p, mmu-miR-139-5p, mmu-miR-3082-5p, mmu-miR-15a-5p, mmu-miR-5135, mmu-miR-758-3p, mmu-miR-7b-5p
